# meiotic nuclear division

Organism: Candida dubliniensis CD36
Source: Gene Ontology annotations
Aspect: biological process
Evidence codes: IEA electronic annotation

One of the two nuclear divisions that occur as part of the meiotic cell cycle.

Genes annotated directly (2):
- CLB2 (B-type cyclin): acts upstream of or within, IEA
- CLB4 (B-type cyclin): acts upstream of or within, IEA

Further genes annotated to more specific terms (30):
CD36_32900, IPL1, CD36_34770, MSH3, CD36_21800, SKP1, CDC5, PPH21, NUF2, CD36_27700, RAD57, RAD54, BUB1, PDS5, TOP2, CDC28, CD36_10560, DLH1, MRE11, HRR25, CD36_54400, TEL1, TPD3, SPO11, HTA1,
KAR3, RAD51, CD36_83980, RAD1, MPH1

Identifier: GO:0140013
Synonyms: meiosis
Parent terms: is a nuclear division; is a meiotic cell cycle process
Child terms with annotated genes: meiosis I (26); meiosis II (1); meiotic chromosome segregation (13)
